SK-UT-1
Homo sapiens, Harmonizome dataset Sanger Dependency Map Cancer Cell Line Proteomics

cell line derived from Other Sarcomas Tumour (Cell Model Passports, SIDM01113)

Link: https://cellmodelpassports.sanger.ac.uk/passports/SIDM01113
Set type: cell line
Association: gene-cell line associations by differential expression of genes across cell lines
Measurement: protein expression by mass spectrometry

Higher abundance (99):
- ABCE1 (ATP binding cassette subfamily E member 1)
- ALDH1A1 (aldehyde dehydrogenase 1 family member A1)
- ANXA1 (annexin A1)
- ARFGAP3 (ARF GTPase activating protein 3)
- ASB6 (ankyrin repeat and SOCS box containing 6)
- ATP6V0A2 (ATPase H+ transporting V0 subunit a2)
- CDC123 (cell division cycle 123)
- CDIPT (CDP-diacylglycerol--inositol 3-phosphatidyltransferase)
- CLIC4 (CLIC family member 4)
- CWF19L2 (CWF19 like cell cycle control factor 2)
- DCUN1D5 (defective in cullin neddylation 1 domain containing 5)
- DEPDC1B (DEP domain containing 1B)
- DNM1 (dynamin 1)
- DNPEP (aspartyl aminopeptidase)
- EEF1A2 (eukaryotic translation elongation factor 1 alpha 2)
- EEF1G (eukaryotic translation elongation factor 1 gamma)
- EFHD2 (EF-hand domain family member D2)
- EIF3D (eukaryotic translation initiation factor 3 subunit D)
- EIF3E (eukaryotic translation initiation factor 3 subunit E)
- EIF3M (eukaryotic translation initiation factor 3 subunit M)
- EML6 (EMAP like 6)
- ENTPD8 (ectonucleoside triphosphate diphosphohydrolase 8)
- ESRP1 (epithelial splicing regulatory protein 1)
- ESYT1 (extended synaptotagmin 1)
- ETF1 (eukaryotic translation termination factor 1)
- EXOSC2 (exosome component 2)
- FAS (Fas cell surface death receptor)
- GLRX3 (glutaredoxin 3)
- HECTD1 (HECT domain E3 ubiquitin protein ligase 1)
- HSP90AA1 (heat shock protein 90 alpha family class A member 1)
- ILK (integrin linked kinase)
- KMT2D (lysine methyltransferase 2D)
- LOC100418640
- LOC105374685 (uncharacterized LOC105374685)
- LOC105375484 (uncharacterized LOC105375484)
- LOC105375686 (uncharacterized LOC105375686)
- LOC105378759
- MALT1 (MALT1 paracaspase)
- MTAP (methylthioadenosine phosphorylase)
- NAA15 (N-alpha-acetyltransferase 15, NatA auxiliary subunit)
- NSUN2 (NOP2/Sun RNA methyltransferase 2)
- NTMT1 (N-terminal Xaa-Pro-Lys N-methyltransferase 1)
- NUDT21 (nudix hydrolase 21)
- NUP160 (nucleoporin 160)
- NUP93 (nucleoporin 93)
- PAPSS1 (3'-phosphoadenosine 5'-phosphosulfate synthase 1)
- PLEKHA4 (pleckstrin homology domain containing A4)
- PLEKHG4B (pleckstrin homology and RhoGEF domain containing G4B)
- POLE (DNA polymerase epsilon, catalytic subunit)
- PPP1CC (protein phosphatase 1 catalytic subunit gamma)
- PRMT1 (protein arginine methyltransferase 1)
- PSMD1 (proteasome 26S subunit, non-ATPase 1)
- PSMD12 (proteasome 26S subunit, non-ATPase 12)
- PSMD2 (proteasome 26S subunit ubiquitin receptor, non-ATPase 2)
- PWP1 (PWP1 homolog, endonuclein)
- RFC5 (replication factor C subunit 5)
- RPL14 (ribosomal protein L14)
- RPL18A (ribosomal protein L18a)
- RPL21 (ribosomal protein L21)
- RPL26 (ribosomal protein L26)
- RPL30 (ribosomal protein L30)
- RPL32 (ribosomal protein L32)
- RPL35A (ribosomal protein L35a)
- RPL5 (ribosomal protein L5)
- RPL9 (ribosomal protein L9)
- RPS11 (ribosomal protein S11)
- RPS15A (ribosomal protein S15a)
- RPS16 (ribosomal protein S16)
- RPS27 (ribosomal protein S27)
- RPS27A (ribosomal protein S27a)
- RRM1 (ribonucleotide reductase catalytic subunit M1)
- RTF1 (RTF1 homolog, Paf1/RNA polymerase II complex component)
- SAR1A (secretion associated Ras related GTPase 1A)
- SF3B6 (splicing factor 3b subunit 6)
- SLK (STE20 like kinase)
- SMAD3 (SMAD family member 3)
- SMG1 (SMG1 nonsense mediated mRNA decay associated PI3K related kinase)
- SMG5 (SMG5 nonsense mediated mRNA decay factor)
- SOAT1 (sterol O-acyltransferase 1)
- STAT3 (signal transducer and activator of transcription 3)
- THOC3 (THO complex subunit 3)
- THSD7A (thrombospondin type 1 domain containing 7A)
- TK1 (thymidine kinase 1)
- TMSB10 (thymosin beta 10)
- TNPO1 (transportin 1)
- TOP3A (DNA topoisomerase III alpha)
- TRIP13 (thyroid hormone receptor interactor 13)
- TSLIG3A (tRNA splicing ligase complex subunit 3A)
- TUBA1C (tubulin alpha 1c)
- TUBB6 (tubulin beta 6 class V)
- UAP1 (UDP-N-acetylglucosamine pyrophosphorylase 1)
- UBA6 (ubiquitin like modifier activating enzyme 6)
- UVRAG (UV radiation resistance associated)
- VPS26A (VPS26 retromer complex component A)
- VTA1 (vesicle trafficking 1)
- WAC (WW domain containing adaptor with coiled-coil)
- XPNPEP3 (X-prolyl aminopeptidase 3)
- YWHAH (tyrosine 3-monooxygenase/tryptophan 5-monooxygenase activation protein eta)
- ZNF566 (zinc finger protein 566)

Lower abundance (99):
- AK2 (adenylate kinase 2)
- ALAD (aminolevulinate dehydratase)
- ALPG (alkaline phosphatase, germ cell)
- AP1AR (adaptor related protein complex 1 associated regulatory protein)
- ATP11A (ATPase phospholipid transporting 11A)
- AUH (AU RNA binding methylglutaconyl-CoA hydratase)
- C1orf226 (chromosome 1 open reading frame 226)
- CANT1 (calcium activated nucleotidase 1)
- CBX8 (chromobox 8)
- CCDC88A (coiled-coil and HOOK domain protein 88A)
- CELF4 (CUGBP Elav-like family member 4)
- CENPH (centromere protein H)
- CEP55 (centrosomal protein 55)
- CGN (cingulin)
- CISD1 (CDGSH iron sulfur domain 1)
- CNNM3 (cyclin and CBS domain divalent metal cation transport mediator 3)
- CNST (consortin, connexin sorting protein)
- COG8 (component of oligomeric golgi complex 8)
- COX5B (cytochrome c oxidase subunit 5B)
- COX6C (cytochrome c oxidase subunit 6C)
- COX7A2 (cytochrome c oxidase subunit 7A2)
- COX7C (cytochrome c oxidase subunit 7C)
- CSNK1D (casein kinase 1 delta)
- CTSC (cathepsin C)
- DEDD2 (death effector domain containing 2)
- DGKA (diacylglycerol kinase alpha)
- EVL (Enah/Vasp-like)
- FAM114A2 (family with sequence similarity 114 member A2)
- FARP1 (FERM, ARH/RhoGEF and pleckstrin domain protein 1)
- GCDH (glutaryl-CoA dehydrogenase)
- GLYR1 (glyoxylate reductase 1 homolog)
- GMDS (GDP-mannose 4,6-dehydratase)
- GMEB2 (glucocorticoid modulatory element binding protein 2)
- GRIPAP1 (GRIP1 associated protein 1)
- GUF1 (GTP binding elongation factor GUF1)
- HOXB1 (homeobox B1)
- IFITM3 (interferon induced transmembrane protein 3)
- KNOP1 (lysine rich nucleolar protein 1)
- L3HYPDH (trans-L-3-hydroxyproline dehydratase)
- LOC105375357
- MAFA (MAF bZIP transcription factor A)
- MAP1A (microtubule associated protein 1A)
- MDP1 (magnesium dependent phosphatase 1)
- MED9 (mediator complex subunit 9)
- MEF2B (myocyte enhancer factor 2B)
- MGST3 (microsomal glutathione S-transferase 3)
- MRPL52 (mitochondrial ribosomal protein L52)
- MRPS14 (mitochondrial ribosomal protein S14)
- MRPS31 (mitochondrial ribosomal protein S31)
- MSH6 (mutS homolog 6)
- MTFR1 (mitochondrial fission regulator 1)
- MTIF2 (mitochondrial translational initiation factor 2)
- MTRF1L (mitochondrial translation release factor 1 like)
- MYADM (myeloid associated differentiation marker)
- NAPRT (nicotinate phosphoribosyltransferase)
- NDUFA12 (NADH:ubiquinone oxidoreductase subunit A12)
- NDUFA2 (NADH:ubiquinone oxidoreductase subunit A2)
- NDUFB1 (NADH:ubiquinone oxidoreductase subunit B1)
- NDUFS1 (NADH:ubiquinone oxidoreductase core subunit S1)
- NDUFS6 (NADH:ubiquinone oxidoreductase subunit S6)
- NDUFV1 (NADH:ubiquinone oxidoreductase core subunit V1)
- NDUFV2 (NADH:ubiquinone oxidoreductase core subunit V2)
- OSMR (oncostatin M receptor)
- OSTF1 (osteoclast stimulating factor 1)
- OTUD4 (OTU deubiquitinase 4)
- PDE4DIP (phosphodiesterase 4D interacting protein)
- PHACTR4 (phosphatase and actin regulator 4)
- PHIP (PHIP subunit of CUL4-Ring ligase complex)
- PNKD (PNKD metallo-beta-lactamase domain containing)
- POLG2 (DNA polymerase gamma 2, accessory subunit)
- PROSER2 (proline and serine rich 2)
- RANBP2 (RAN binding protein 2)
- RBM6 (RNA binding motif protein 6)
- RNF167 (ring finger protein 167)
- RXRB (retinoid X receptor beta)
- SDR39U1 (short chain dehydrogenase/reductase family 39U member 1)
- SIGMAR1 (sigma receptor chaperone 1)
- SKIC3 (SKI3 subunit of superkiller complex)
- SMARCD2 (SWI/SNF related BAF chromatin remodeling complex subunit D2)
- SMARCE1 (SWI/SNF related BAF chromatin remodeling complex subunit E1)
- STARD3NL (STARD3 N-terminal like)
- STX17 (syntaxin 17)
- TESC (tescalcin)
- THEM6 (thioesterase superfamily member 6)
- TIMM22 (translocase of inner mitochondrial membrane 22)
- TMEM106B (transmembrane protein 106B)
- TMEM126B (transmembrane protein 126B)
- TMPPE (transmembrane protein with metallophosphoesterase domain)
- TRIM47 (tripartite motif containing 47)
- TRMT61A (tRNA methyltransferase 61A)
- UBASH3B (ubiquitin associated and SH3 domain containing B)
- VMA22 (vacuolar ATPase assembly factor VMA22)
- WBP4 (WW domain binding protein 4)
- YEATS2 (YEATS domain containing 2)
- YIPF6 (Yip1 domain family member 6)
- ZC3H4 (zinc finger CCCH-type containing 4)
- ZFAND5 (zinc finger AN1-type containing 5)
- ZKSCAN1 (zinc finger with KRAB and SCAN domains 1)
- ZNF146 (zinc finger protein 146)
